H2AC16 (Homo sapiens): relations recorded in curated interaction databases

H2AC16 interacts with AATF (BioGRID) [PMID 33961781]; ABT1 (BioGRID) [PMID 33961781]; ADARB1 (BioGRID) [PMID 33961781]; AGPAT1 (BioGRID) [PMID 33961781]; AGRN (BioGRID) [PMID 29872149]; ANKHD1 (BioGRID) [PMID 33961781]; ANKRD55 (BioGRID) [PMID 33961781]; ANLN (BioGRID) [PMID 31586073]; ANP32E (BioGRID) [PMID 33961781]; APLF (IntAct/BioGRID) [PMID 26186194, 28514442, 33961781]; APOBEC3D (BioGRID) [PMID 33961781]; APOBEC3F (BioGRID) [PMID 33961781]; APPBP2 (IntAct/BioGRID) [PMID 25416956]; ARID5B (BioGRID) [PMID 33961781]; ARRB1 (IntAct/BioGRID) [PMID 17620599]; ASCC2 (BioGRID) [PMID 33961781]; AURKB (BioGRID) [PMID 31586073]; B3GNT2 (BioGRID) [PMID 33961781]; BAZ1B (BioGRID) [PMID 33961781]; BLM (BioGRID) [PMID 33961781]; BMI1 (IntAct/DIP) [PMID 21179169]; BMS1 (BioGRID) [PMID 33961781]; BRD7 (HPRD) [PMID 12489984]; BRPF1 (IntAct) [PMID 25281266]; BUD13 (BioGRID) [PMID 33961781].
H2AC16 interacts with C16orf87 (BioGRID) [PMID 33961781]; C1orf174 (BioGRID) [PMID 33961781]; CAND1 (BioGRID) [PMID 21145461]; CBX1 (BioGRID) [PMID 24981860]; CCAT1 (BioGRID) [PMID 34431227]; CCDC137 (BioGRID) [PMID 33961781]; CCDC86 (BioGRID) [PMID 33961781]; CCNF (BioGRID) [PMID 33729478]; CDKN2AIP (BioGRID) [PMID 33961781]; CDYL (BioGRID) [PMID 33961781]; CETN2 (BioGRID) [PMID 33961781]; CFDP1 (BioGRID) [PMID 33961781]; CHD1L (BioGRID) [PMID 33961781]; CHD4 (BioGRID) [PMID 32744500]; CHERP (BioGRID) [PMID 33961781]; CHMP4B (BioGRID) [PMID 31586073]; CIT (BioGRID) [PMID 31586073]; CLEC3A (BioGRID) [PMID 33961781]; CMSS1 (BioGRID) [PMID 33961781]; CNBP (BioGRID) [PMID 33961781]; COASY (IntAct/BioGRID) [PMID 26186194, 28514442]; COPS5 (BioGRID) [PMID 21145461]; COQ6 (BioGRID) [PMID 33961781]; CRAMP1 (BioGRID) [PMID 33961781]; CRP (HPRD) [PMID 1989977].
H2AC16 interacts with CRY1 (IntAct) [PMID 23133559]; CTCF (BioGRID) [PMID 33961781]; CUL1 (BioGRID) [PMID 21145461]; CUL4A (BioGRID) [PMID 21145461]; CUL4B (BioGRID) [PMID 21145461]; CUL5 (BioGRID) [PMID 21145461]; DAP3 (BioGRID) [PMID 33961781]; DAW1 (BioGRID) [PMID 24981860]; DDX10 (BioGRID) [PMID 33961781]; DDX21 (BioGRID) [PMID 33961781]; DDX24 (BioGRID) [PMID 33961781]; DDX27 (BioGRID) [PMID 33961781]; DDX31 (BioGRID) [PMID 33961781]; DDX3X (IntAct) [PMID 22810585]; DDX50 (BioGRID) [PMID 33961781]; DDX54 (BioGRID) [PMID 33961781]; DDX55 (BioGRID) [PMID 33961781]; DDX56 (BioGRID) [PMID 33961781]; DGKZ (BioGRID) [PMID 33961781]; DHX30 (BioGRID) [PMID 33961781]; DHX36 (BioGRID) [PMID 33961781]; DHX57 (BioGRID) [PMID 33961781]; DIS3L2 (BioGRID) [PMID 33961781]; DKC1 (BioGRID) [PMID 33961781]; DNAJC2 (IntAct/DIP) [PMID 21179169].
H2AC16 interacts with E2F1 (BIND) [PMID 12808131]; E4F1 (IntAct/BioGRID) [PMID 28514442]; ECT2 (BioGRID) [PMID 31586073]; EED (IntAct/DIP) [PMID 21179169]; EHMT1 (BioGRID) [PMID 33961781]; EHMT2 (BioGRID) [PMID 33961781]; EIF2AK2 (BioGRID) [PMID 33961781]; ELAVL2 (BioGRID) [PMID 33961781]; ELK4 (IntAct/BioGRID) [PMID 31980649]; EPB41L4B (BioGRID) [PMID 33961781]; EPB41L5 (BioGRID) [PMID 33961781]; ESR2 (BioGRID) [PMID 29509190]; EZH2 (IntAct/DIP) [PMID 21179169]; FAM111A (BioGRID) [PMID 33961781]; FAM120A (BioGRID) [PMID 33961781]; FARS2 (BioGRID) [PMID 33961781]; FGFBP1 (BioGRID) [PMID 33961781]; FTSJ3 (BioGRID) [PMID 33961781]; FYTTD1 (BioGRID) [PMID 33961781]; GADD45A (HPRD) [PMID 10022855]; GADD45GIP1 (BioGRID) [PMID 33961781]; GAR1 (BioGRID) [PMID 33961781]; GNL2 (BioGRID) [PMID 33961781]; GON4L (BioGRID) [PMID 33961781]; GOT1 (BioGRID) [PMID 33961781].
H2AC16 interacts with GPATCH4 (BioGRID) [PMID 33961781]; GPRC5B (BioGRID) [PMID 33961781]; GRWD1 (BioGRID) [PMID 29991511]; GTPBP4 (BioGRID) [PMID 33961781]; H1-1 (BioGRID) [PMID 33961781]; H1-6 (BioGRID) [PMID 33961781]; H1-7 (BioGRID) [PMID 33961781]; H1-8 (BioGRID) [PMID 33961781]; H2AB2 (BioGRID) [PMID 33961781]; H2AB3 (BioGRID) [PMID 33961781]; H2AC21 (BioGRID) [PMID 33961781]; H2AC4 (BioGRID) [PMID 33961781]; H2AC8 (BioGRID) [PMID 33961781]; H2AX (BioGRID) [PMID 33961781]; H2AZ1 (BioGRID) [PMID 33961781]; H2BC1 (IntAct/BioGRID) [PMID 26186194, 28514442, 33961781]; H2BC10 (IntAct/BioGRID) [PMID 24463511, 27462807, 33961781]; H2BC11 (BioGRID) [PMID 33961781]; H2BC12 (BioGRID) [PMID 33961781]; H2BC17 (BioGRID) [PMID 33961781]; H2BC26 (BioGRID) [PMID 33961781]; H2BC4 (IntAct/BioGRID) [PMID 24463511, 27462807, 33961781]; H2BC5 (BioGRID) [PMID 33961781]; H2BC6 (IntAct/BioGRID) [PMID 24463511, 27462807, 33961781]; H2BC7 (IntAct/BioGRID) [PMID 24463511, 27462807, 33961781].
H2AC16 interacts with H2BC8 (IntAct/BioGRID) [PMID 24463511, 27462807, 33961781]; H2BW1 (BioGRID) [PMID 33961781]; H3-3A (BioGRID) [PMID 33961781]; H3-3B (BioGRID) [PMID 33961781]; H3-7 (BioGRID) [PMID 33961781]; H3C1 (IntAct/BioGRID) [PMID 23319141, 24463511, 24981860, 28514442, 33961781]; H3C10 (IntAct/BioGRID) [PMID 23319141, 24463511, 24981860, 28514442, 33961781]; H3C11 (IntAct/BioGRID) [PMID 23319141, 24463511, 24981860, 28514442, 33961781]; H3C12 (IntAct/BioGRID) [PMID 23319141, 24463511, 24981860, 28514442, 33961781]; H3C2 (IntAct/BioGRID) [PMID 23319141, 24463511, 24981860, 28514442, 33961781]; H3C3 (IntAct/BioGRID) [PMID 23319141, 24463511, 24981860, 28514442, 33961781]; H3C4 (IntAct/BioGRID) [PMID 23319141, 24463511, 24981860, 28514442, 33961781]; H3C6 (IntAct/BioGRID) [PMID 23319141, 24463511, 24981860, 28514442, 33961781]; H3C7 (IntAct/BioGRID) [PMID 23319141, 24463511, 24981860, 28514442, 33961781]; H3C8 (IntAct/BioGRID) [PMID 23319141, 24463511, 24981860, 28514442, 33961781]; H4C1 (IntAct/BioGRID) [PMID 24463511, 33961781]; H4C11 (IntAct/BioGRID) [PMID 24463511, 33961781]; H4C12 (IntAct/BioGRID) [PMID 24463511, 33961781]; H4C13 (IntAct/BioGRID) [PMID 24463511, 33961781]; H4C14 (IntAct/BioGRID) [PMID 24463511, 33961781]; H4C15 (IntAct/BioGRID) [PMID 24463511, 33961781]; H4C16 (IntAct/BioGRID) [PMID 24463511, 33961781]; H4C2 (IntAct/BioGRID) [PMID 24463511, 33961781]; H4C3 (IntAct/BioGRID) [PMID 24463511, 33961781]; H4C4 (IntAct/BioGRID) [PMID 24463511, 33961781].
H2AC16 interacts with H4C5 (IntAct/BioGRID) [PMID 24463511, 33961781]; H4C6 (IntAct/BioGRID) [PMID 24463511, 33961781]; H4C8 (IntAct/BioGRID) [PMID 24463511, 33961781]; H4C9 (IntAct/BioGRID) [PMID 24463511, 33961781]; HDAC1 (IntAct/DIP/BioGRID) [PMID 21179169, 24463511, 33961781]; HDAC6 (BioGRID) [PMID 35676659]; HELZ2 (BioGRID) [PMID 33961781]; HEXIM1 (BioGRID) [PMID 29845934]; HLTF (BioGRID) [PMID 33961781]; HMG20A (BioGRID) [PMID 33961781]; HMGA1 (BioGRID) [PMID 33961781]; HMGN2 (IntAct/BioGRID) [PMID 24981860, 28514442]; HMGN4 (BioGRID) [PMID 33961781]; HNRNPC (BioGRID) [PMID 24981860]; HNRNPD (BioGRID) [PMID 26318153]; HSD3B2 (IntAct/BioGRID) [PMID 28514442, 33961781]; HSPA1A (BioGRID) [PMID 32687490]; HSPA1B (BioGRID) [PMID 32687490]; HSPA5 (IntAct) [PMID 24463511]; HSPA7 (BioGRID) [PMID 32687490]; HSPA8 (IntAct) [PMID 24463511]; IL33 (IntAct) [PMID 18688256]; IL7R (BioGRID) [PMID 33961781]; ILF3 (BioGRID) [PMID 22751105]; IMP4 (BioGRID) [PMID 33961781].
H2AC16 interacts with IPO9 (BioGRID) [PMID 33961781]; ISCA2 (BioGRID) [PMID 33961781]; ITGA4 (BioGRID) [PMID 22623428]; KDELR2 (BioGRID) [PMID 33961781]; KIF14 (BioGRID) [PMID 31586073]; KIF20A (BioGRID) [PMID 31586073]; KIF23 (BioGRID) [PMID 31586073]; KMT5A (IntAct/BioGRID) [PMID 24981860]; KNOP1 (BioGRID) [PMID 33961781]; KPNA4 (IntAct) [PMID 22810585]; KRI1 (BioGRID) [PMID 33961781]; KRR1 (BioGRID) [PMID 33961781]; L2HGDH (BioGRID) [PMID 33961781]; LARP1 (BioGRID) [PMID 33961781]; LARP7 (BioGRID) [PMID 29845934, 33961781]; LENG1 (BioGRID) [PMID 33961781]; LIG3 (BioGRID) [PMID 33961781]; LIN28A (IntAct/BioGRID) [PMID 24981860, 34816099]; LTV1 (BioGRID) [PMID 33961781]; LZTS3 (BioGRID) [PMID 33961781]; MACROH2A1 (BioGRID) [PMID 33961781]; MAGEB10 (IntAct/BioGRID) [PMID 28514442, 33961781]; MAGEB2 (BioGRID) [PMID 33961781]; MAK16 (BioGRID) [PMID 33961781]; MAX (BIND) [PMID 12808131].
H2AC16 interacts with MCM2 (BioGRID) [PMID 25963833, 33961781]; MCM5 (BioGRID) [PMID 25963833]; MEPCE (BioGRID) [PMID 29845934]; MGMT (BioGRID) [PMID 16226712]; MIER1 (BioGRID) [PMID 33961781]; MIER3 (BioGRID) [PMID 33961781]; MKRN4P (BioGRID) [PMID 33961781]; MME (IntAct/BioGRID) [PMID 17342744]; MMS22L (BioGRID) [PMID 33961781]; MOV10 (BioGRID) [PMID 33961781]; MRPL13 (BioGRID) [PMID 33961781]; MRPL15 (BioGRID) [PMID 33961781]; MRPL17 (BioGRID) [PMID 33961781]; MRPL27 (BioGRID) [PMID 33961781]; MRPL28 (BioGRID) [PMID 33961781]; MRPL3 (BioGRID) [PMID 33961781]; MRPL40 (BioGRID) [PMID 33961781]; MRPL47 (BioGRID) [PMID 33961781]; MRPL48 (BioGRID) [PMID 33961781]; MRPL9 (BioGRID) [PMID 33961781]; MRPS10 (BioGRID) [PMID 33961781]; MRPS11 (BioGRID) [PMID 33961781]; MRPS15 (BioGRID) [PMID 33961781]; MRPS18B (BioGRID) [PMID 33961781]; MRPS18C (BioGRID) [PMID 33961781].
H2AC16 interacts with MRPS24 (BioGRID) [PMID 33961781]; MRPS25 (BioGRID) [PMID 33961781]; MRPS26 (BioGRID) [PMID 33961781]; MRPS27 (BioGRID) [PMID 33961781]; MRPS31 (BioGRID) [PMID 33961781]; MRPS33 (BioGRID) [PMID 33961781]; MRPS35 (BioGRID) [PMID 33961781]; MRPS5 (BioGRID) [PMID 33961781]; MRPS7 (BioGRID) [PMID 33961781]; MRPS9 (BioGRID) [PMID 33961781]; MTRR (BioGRID) [PMID 22863883]; MYBBP1A (BioGRID) [PMID 33961781]; MYC (BIND/BioGRID) [PMID 12808131, 36424410]; NAP1L1 (IntAct/BioGRID) [PMID 24463511, 26186194, 33961781]; NAP1L4 (IntAct/BioGRID) [PMID 24463511, 33961781]; NAT10 (BioGRID) [PMID 33961781]; NCL (BioGRID) [PMID 33961781]; NEDD8 (BioGRID) [PMID 21145461]; NEIL1 (BioGRID) [PMID 33961781]; NEK4 (IntAct/BioGRID) [PMID 25798074]; NGDN (BioGRID) [PMID 33961781]; NIFK (BioGRID) [PMID 33961781]; NIP7 (BioGRID) [PMID 33961781]; NKRF (BioGRID) [PMID 33961781]; NOC2L (BioGRID) [PMID 33961781].
H2AC16 interacts with NOC3L (BioGRID) [PMID 33961781]; NOC4L (BioGRID) [PMID 33961781]; NOL10 (BioGRID) [PMID 33961781]; NOP14 (BioGRID) [PMID 33961781]; NOP16 (BioGRID) [PMID 33961781]; NOTCH2NLA (IntAct/BioGRID) [PMID 25416956]; NPM3 (BioGRID) [PMID 33961781]; NSA2 (BioGRID) [PMID 33961781]; NSD2 (BioGRID) [PMID 31248990]; OASL (BioGRID) [PMID 33961781]; PABPC1 (BioGRID) [PMID 24981860]; PAGE4 (BioGRID) [PMID 32698014]; PAK1IP1 (BioGRID) [PMID 33961781]; PARN (BioGRID) [PMID 33961781]; PARP1 (IntAct/BioGRID) [PMID 24463511, 33961781]; PARP2 (BioGRID) [PMID 33961781]; PCGF1 (BioGRID) [PMID 26687479]; PELP1 (BioGRID) [PMID 33961781]; PHF14 (BioGRID) [PMID 33961781]; PHF6 (BioGRID) [PMID 33961781]; PINK1 (BioGRID) [PMID 31300519]; PIP5K1A (BioGRID) [PMID 33961781]; POLB (IntAct/BioGRID) [PMID 26186194, 28514442, 33961781]; POLR1G (BioGRID) [PMID 34079125]; POP1 (BioGRID) [PMID 33961781].
H2AC16 interacts with POU4F3 (BioGRID) [PMID 33961781]; PPAN (BioGRID) [PMID 33961781]; PPM1B (BioGRID) [PMID 33961781]; PPM1G (BioGRID) [PMID 33961781]; PPP1R15A (IntAct) [PMID 29109149]; PPP2R2B (BioGRID) [PMID 33961781]; PRC1 (BioGRID) [PMID 31586073]; PRDM15 (BioGRID) [PMID 33961781]; PRKCB (IntAct/BioGRID) [PMID 31980649]; PRKDC (IntAct) [PMID 24463511]; PRKN (BioGRID) [PMID 35256949]; PRKRA (BioGRID) [PMID 33961781]; PRP4K (BioGRID) [PMID 33961781]; PTCD1 (BioGRID) [PMID 33961781]; PTCD3 (BioGRID) [PMID 33961781]; PURA (BioGRID) [PMID 33961781]; RAB11B (IntAct/BioGRID) [PMID 26186194, 28514442]; RALY (BioGRID) [PMID 24981860]; RBM19 (BioGRID) [PMID 33961781]; RBM28 (BioGRID) [PMID 33961781]; RBM34 (IntAct/BioGRID) [PMID 28514442, 33961781]; RCHY1 (BioGRID) [PMID 34091597]; RIGI (BioGRID) [PMID 32513696]; RNF151 (BioGRID) [PMID 33961781]; RNF168 (BioGRID) [PMID 27462807].
H2AC16 interacts with RNF2 (IntAct/DIP) [PMID 21179169]; RPF1 (BioGRID) [PMID 33961781]; RPL13 (BioGRID) [PMID 33961781]; RPL13A (BioGRID) [PMID 33961781]; RPL17 (BioGRID) [PMID 33961781]; RPL23A (BioGRID) [PMID 33961781]; RPL26L1 (BioGRID) [PMID 24981860, 33961781]; RPL3 (BioGRID) [PMID 33961781]; RPL30 (BioGRID) [PMID 33961781]; RPL31 (BioGRID) [PMID 33961781]; RPL35 (BioGRID) [PMID 24981860, 33961781]; RPL35A (BioGRID) [PMID 24981860]; RPL36 (BioGRID) [PMID 24981860]; RPL36AL (BioGRID) [PMID 33961781]; RPL37A (BioGRID) [PMID 33961781]; RPL7A (BioGRID) [PMID 24981860, 33961781]; RPLP0 (BioGRID) [PMID 33961781]; RPLP2 (BioGRID) [PMID 24981860, 33961781]; RPS10 (BioGRID) [PMID 33961781]; RPS14 (BioGRID) [PMID 33961781]; RPS15 (BioGRID) [PMID 33961781]; RPS16 (BioGRID) [PMID 33961781]; RPS17 (BioGRID) [PMID 33961781]; RPS19 (BioGRID) [PMID 33961781]; RPS2 (BioGRID) [PMID 26186194, 33961781].
H2AC16 interacts with RPS20 (BioGRID) [PMID 33961781]; RPS28 (BioGRID) [PMID 33961781]; RPS3 (BioGRID) [PMID 33961781]; RPS3A (BioGRID) [PMID 33961781]; RPS4Y2 (BioGRID) [PMID 33961781]; RPS5 (BioGRID) [PMID 33961781]; RPSA (BioGRID) [PMID 33961781]; RRP12 (BioGRID) [PMID 33961781]; RSBN1 (BioGRID) [PMID 33961781]; RSL24D1 (BioGRID) [PMID 33961781]; RUVBL1 (IntAct) [PMID 24463511]; RUVBL2 (IntAct) [PMID 24463511]; RYBP (IntAct) [PMID 17070805]; S100A7 (BioGRID) [PMID 24981860]; S100A8 (BioGRID) [PMID 24981860]; S100A9 (BioGRID) [PMID 24981860]; SAP30 (HPRD) [PMID 9651585]; SART3 (IntAct/BioGRID) [PMID 28514442, 33961781]; SCAF1 (BioGRID) [PMID 33961781]; SDAD1 (BioGRID) [PMID 33961781]; SDC2 (IntAct/BioGRID) [PMID 28514442, 33961781]; SELENOH (BioGRID) [PMID 33961781]; SENP3 (BioGRID) [PMID 33961781]; SETD1A (BioGRID) [PMID 33961781]; SIK1 (BioGRID) [PMID 33961781].
H2AC16 interacts with SIRT6 (BioGRID) [PMID 26186194, 33961781]; SMARCA1 (BioGRID) [PMID 33961781]; SNRNP70 (IntAct/BioGRID) [PMID 28514442, 33961781]; SPATS2L (BioGRID) [PMID 33961781]; SPDL1 (BioGRID) [PMID 30258100]; SPIN2B (BioGRID) [PMID 26186194]; SRBD1 (BioGRID) [PMID 33961781]; SREK1 (BioGRID) [PMID 33961781]; SRFBP1 (BioGRID) [PMID 33961781]; SRP68 (BioGRID) [PMID 33961781]; SRP72 (BioGRID) [PMID 33961781]; SRSF1 (BioGRID) [PMID 33961781]; SRSF12 (BioGRID) [PMID 33961781]; SRSF4 (BioGRID) [PMID 33961781]; SRSF5 (BioGRID) [PMID 33961781]; SRSF6 (BioGRID) [PMID 33961781]; SS18L2 (BioGRID) [PMID 33961781]; SSBP2 (BioGRID) [PMID 33961781]; SSH1 (BioGRID) [PMID 33961781]; SSRP1 (IntAct/BioGRID) [PMID 24463511, 33961781]; STAU1 (BioGRID) [PMID 33961781]; STAU2 (BioGRID) [PMID 33961781]; SUPT16H (IntAct/BioGRID/HPRD) [PMID 18206970, 24463511, 33961781]; SURF6 (BioGRID) [PMID 33961781]; SYT16 (BioGRID) [PMID 33961781].
H2AC16 interacts with TAC3 (BioGRID) [PMID 33961781]; TAF1 (BIND) [PMID 12808131]; TBK1 (BioGRID) [PMID 37506885]; TECTB (BioGRID) [PMID 33961781]; TERF2IP (IntAct/BioGRID) [PMID 21044950]; TERT (IntAct) [PMID 33883742]; TEX10 (BioGRID) [PMID 33961781]; TFG (IntAct/BioGRID) [PMID 26186194, 28514442]; THAP12 (BioGRID) [PMID 33961781]; THAP3 (BioGRID) [PMID 33961781]; THAP7 (BioGRID) [PMID 26186194]; TOE1 (BioGRID) [PMID 33961781]; TONSL (BioGRID) [PMID 33961781]; TOP1 (IntAct) [PMID 24463511]; TP53BP1 (IntAct) [PMID 27462807]; TPX2 (BioGRID) [PMID 33961781]; TRA2A (IntAct/BioGRID) [PMID 26186194, 28514442, 33961781]; TRIM25 (BioGRID) [PMID 29117863]; TRIM29 (BioGRID) [PMID 26381412]; TRIM41 (BioGRID) [PMID 33961781]; TRIM67 (BioGRID) [PMID 36215168]; TSSK4 (BioGRID) [PMID 33961781]; TUBA8 (BioGRID) [PMID 33961781]; U2AF2 (IntAct/BioGRID) [PMID 28514442, 33961781]; U2SURP (BioGRID) [PMID 33961781].
H2AC16 interacts with UBB (IntAct) [PMID 27462807]; UBE2O (BioGRID) [PMID 33961781]; UFL1 (BioGRID) [PMID 32807901]; UTP18 (BioGRID) [PMID 33961781]; VIRMA (BioGRID) [PMID 29507755]; WIZ (BioGRID) [PMID 33961781]; WRAP53 (IntAct) [PMID 33883742]; XPC (IntAct/BioGRID) [PMID 28514442, 33961781]; XRCC1 (BioGRID) [PMID 33961781]; XRCC5 (IntAct) [PMID 24463511]; XRCC6 (IntAct) [PMID 24463511]; XRN1 (BioGRID) [PMID 33961781]; YBX1 (BioGRID) [PMID 33961781]; YBX2 (BioGRID) [PMID 33961781]; YBX3 (BioGRID) [PMID 33961781]; YTHDC2 (BioGRID) [PMID 33961781]; YWHAQ (BioGRID) [PMID 20618440]; YWHAZ (IntAct) [PMID 15161933, 20618440]; ZBTB11 (BioGRID) [PMID 33961781]; ZC3H3 (BioGRID) [PMID 33961781]; ZC3H8 (BioGRID) [PMID 33961781]; ZC3HAV1 (BioGRID) [PMID 33961781]; ZCCHC3 (BioGRID) [PMID 33961781]; ZCRB1 (BioGRID) [PMID 33961781]; ZNF2 (BioGRID) [PMID 33961781].
H2AC16 interacts with ZNF335 (IntAct) [PMID 19131338]; ZNF346 (BioGRID) [PMID 33961781]; ZNF768 (BioGRID) [PMID 33961781]; ZSCAN20 (IntAct/BioGRID) [PMID 26186194, 28514442, 33961781]; ZSCAN25 (BioGRID) [PMID 33961781].